# PMC4677459-NIHMS65392-supplement-Dataset3.xlsx-HIF1A-Unnamed 2 HIF1A

Organism: Homo sapiens
Source: Enrichr library Rummagene transcription factors
Set type: gene sets mined from supplementary tables of open-access papers
Resource: https://rummagene.com/

Genes (141):
ABCC3, ADA, ADM, AGT, AK4, AK4P3, ANKRD37, ANXA2, ANXA2P2, AQP1, ARRDC3, ASS1, ATF3, AURKA, BACE1, BAMBI, BCL2L1, BHLHE40, BHLHE41, BIRC5, BTG2, CA9, CABLES1, CACNA1H, CAPG,
CBS, CCL20, CCN2, CCNB1, CD55, CDKN1A, CDKN1C, CLU, COXFA4L2, CTSL, CTSV, CXCR4, CYP1A1, DDB2, DDIT4, DEFB1, DRAM1, EDN1, EDN2, EFNA3, EGLN3, EIF4EBP1, FOXM1, FSCN1, GADD45B,
GTF2IRD2, GTF2IRD2B, H4C1, H4C11, H4C12, H4C13, H4C14, H4C15, H4C16, H4C2, H4C3, H4C4, H4C5, H4C6, H4C8, H4C9, HDAC2, HIF1A, HIVEP2, HMOX1, HOXA4, HSPA1B, ILF3, INHBB, KANK1,
KITLG, KLF10, KLF8, KRT14, LAMA3, LGALS1, LSS, MAT2A, MFN2, MKI67, MMP2, MT1X, MT2A, MXI1, NCOA5, NDRG1, NOD2, NPTX1, P4HA2, PAH, PCK2, PDE4A, PDE4D, PDGFB, PDK1,
PDK4, PFKFB4, PLAUR, PLOD1, PNRC1, PPFIA4, PPP1R3C, PTGS2, R3HDM1, RNF183, RPSA, RPSA2, SEMA4D, SLC2A1, SLC2A4, SLC8A1, SPAG4, SQLE, STC1, SULF1, TCAF2, TCAF2C, TCP11L2, TFRC, TGFB3,
TIPARP, TLE2, TNFAIP2, TNRC18, TTN, TUBB3, TUBD1, VASN, VLDLR, WWTR1, ZFP14, ZNG1A, ZNG1B, ZNG1C, ZNG1E, ZNG1F

Study: PMC4677459
